Organism: Homo sapiens
Source: miEAA, miRWalk GO mature

microRNAs (11):
- hsa-miR-16-5p
- hsa-miR-21-5p
- hsa-miR-183-5p
- hsa-miR-30a-5p
- hsa-miR-155-5p
- hsa-miR-335-5p
- hsa-miR-148a-3p
- hsa-miR-130b-3p
- hsa-miR-34a-5p
- hsa-miR-30e-3p
- hsa-miR-26a-5p

microRNA set: GO0010955 negative regulation of protein processing
